# GO0032433 filopodium tip

Organism: Mus musculus
Source: miEAA, miRWalk GO mature

microRNAs (4):
mmu-miR-297a-5p, mmu-miR-340-5p, mmu-miR-181a-5p, mmu-miR-30e-5p
